Respiratory Underresponsiveness to Hypoxia and Hypercapnia
Rattus norvegicus, Rat Genome Database disease ontology annotations

Identifier: DOID:9008852
Parent terms: is a respiratory failure
Evidence codes: IMP mutant phenotype

Genes annotated directly (2):
- Kcnj16<em1Mcwi>: IMP PMID:30605394
- Kcnj16 (potassium inwardly-rectifying channel, subfamily J, member 16): IMP PMID:30605394
